18722011-SuppTable2q
Homo sapiens, Enrichr library GeneSigDB

Study: PMID:18722011
Set type: gene signatures transcribed from tables of published papers
Resource: https://pubmed.ncbi.nlm.nih.gov/22110038/

Genes (33):
AC100786.2, AC129929.6, ADAMTS12, AIMP1, ANKHD1-EIF4EBP3, BACE2, CPA4, CTD-2287O16.1, DNPEP, FNBP1, HTRA2, ICMT, LOX, POP1, PRSS8, PUS7, RP11-20O24.4, RP11-3P17.3, RPL24, RPL36AL, RPP40, RPS10P2, SCLY, SLC7A8, SNORA64,
SNORA7, SNORD38, TMPRSS11D, TOMM34, TTLL12, TUBA3C, TUT1, WAS
